positive regulation of endothelial cell migration
Gallus gallus, Gene Ontology annotations

Any process that increases the rate, frequency, or extent of the orderly movement of an endothelial cell into the extracellular matrix to form an endothelium.

Identifier: GO:0010595
Parent terms: is a regulation of endothelial cell migration; is a positive regulation of cell migration
Regulates: positively regulates endothelial cell migration
Child terms with annotated genes: positive regulation of blood vessel endothelial cell migration (31); positive regulation of endothelial cell chemotaxis (8)
Aspect: biological process
Evidence codes: IBA biological aspect of ancestor; IEA electronic annotation; ISS sequence or structural similarity

Genes annotated directly (6):
- ABL1 (ABL proto-oncogene 1, non-receptor tyrosine kinase): involved in, IBA; IEA
- BSG (basigin): involved in, ISS
- ETS1 (v-ets avian erythroblastosis virus E26 oncogene homolog 1): involved in, IEA; ISS
- GATA3 (GATA binding protein 3): involved in, ISS; IEA
- NRP1 (neuropilin 1): involved in, IBA; IEA
- TEK (TEK receptor tyrosine kinase): involved in, IBA; IEA

Genes annotated directly: involved in, IEA (25):
ZC3H12A GPI PIK3CG GPLD1 SMOC2 RAC1 PRKD1 PRKCA PIK3CD ATOH8 ANGPT4 EGF ITGB1BP1 AGT A0A8V0XX09 PTK2B FLT4 ITGB3 FOXP1 CALR THBS1 RIN2 KDR BCAR1 PDCD6

Further genes annotated to more specific terms (25):
- ADAM17 (ADAM metallopeptidase domain 17)
- AKT3 (AKT serine/threonine kinase 3)
- HMOX1 (heme oxygenase 1)
- ANXA1 (annexin A1)
- PLK2 (polo like kinase 2)
- FGF2 (fibroblast growth factor 2)
- NOS3 (nitric oxide synthase 3)
- FGFBP1 (fibroblast growth factor binding protein 1)
- JCAD (junctional cadherin 5 associated)
- GREM1 (gremlin 1, DAN family BMP antagonist)
- HDAC7 (histone deacetylase 7)
- LGMN (legumain)
- SRPX2 (sushi repeat containing protein, X2)
- HSPB1 (heat shock protein family B (small) member 1)
- FGF16 (fibroblast growth factor 16)
- ATP5B (ATP synthase, H+ transporting, mitochondrial F1 complex, beta polypeptide)
- RHOJ (ras homolog family member J)
- HIF1A (hypoxia inducible factor 1 alpha subunit)
- P2RX4 (purinergic receptor P2X 4)
- HDAC9 (histone deacetylase 9)
- SIRT1 (sirtuin 1)
- PIK3C2A (phosphatidylinositol-4-phosphate 3-kinase catalytic subunit type 2 alpha)
- GATA2 (GATA binding protein 2)
- FGFR1 (fibroblast growth factor receptor 1)
- PLCG1 (phospholipase C gamma 1)
